# Kinome_2386

Organism: Homo sapiens
Source: DSigDB
Evidence: kinase inhibitor profiling, Roche panel

Targets (2):
- JAK2 (Janus kinase 2): Ki 0.794328 nM
- JAK3 (Janus kinase 3): Ki 3.16228 nM
